Organism: Homo sapiens
Source: DSigDB
Evidence: kinase inhibitor profiling, Roche panel

Targets (1):
- AURKB (aurora kinase B): Ki 3.98107 nM

Compound: Kinome_2651
